nucleotidase activity
Homo sapiens, Harmonizome dataset GO Molecular Function Annotations 2025

Catalysis of the reaction: a nucleotide + H2O = a nucleoside + phosphate. (Gene Ontology, GO_0008252)

Link: http://amigo.geneontology.org/amigo/term/GO:0008252
Set type: molecular function
Association: gene-molecular function associations from curated gene annotations
Measurement: association by literature curation

Genes (15):
- ACP3 (acid phosphatase 3)
- BPNT1 (3'(2'), 5'-bisphosphate nucleotidase 1)
- BPNT2 (3'(2'), 5'-bisphosphate nucleotidase 2)
- NT5C (5', 3'-nucleotidase, cytosolic)
- NT5C1A (5'-nucleotidase, cytosolic IA)
- NT5C1B-RDH14 (NT5C1B-RDH14 readthrough)
- NT5C2 (5'-nucleotidase, cytosolic II)
- NT5C3A (5'-nucleotidase, cytosolic IIIA)
- NT5C3B (5'-nucleotidase, cytosolic IIIB)
- NT5DC1 (5'-nucleotidase domain containing 1)
- NT5DC2 (5'-nucleotidase domain containing 2)
- NT5DC3 (5'-nucleotidase domain containing 3)
- NT5DC4 (5'-nucleotidase domain containing 4)
- NT5E (5'-nucleotidase ecto)
- NT5M (5',3'-nucleotidase, mitochondrial)
